Set: KEGG_MEDICUS_REFERENCE_ANTEROGRADE_AXONAL_DENDRITE_TRANSPORT_KINESIN_3
Species: Homo sapiens
Database: MSigDB 2026.2.Hs, KEGG MEDICUS pathways
Description: Pathway Definition from KEGG: KIF1 == (TUBA+TUBB). Anterograde axonal/dendrite transport, Kinesin-3. Pathway ID: N01842. Pathway type: Reference. Pathway class: nt06541 Cytoskeleton in neurons.
Exact source: N01842

Members (20):
- KIF1A (kinesin family member 1A)
- TUBA1A (tubulin alpha 1a)
- KIF1C (kinesin family member 1C)
- TUBB1 (tubulin beta 1 class VI)
- TUBA3E (tubulin alpha 3e)
- TUBB2A (tubulin beta 2A class IIa)
- TUBA3D (tubulin alpha 3d)
- TUBB (tubulin beta class I)
- TUBB4B (tubulin beta 4B class IVb)
- KIF1B (kinesin family member 1B)
- TUBA1B (tubulin alpha 1b)
- TUBB2B (tubulin beta 2B class IIb)
- TUBB8 (tubulin beta 8 class VIII)
- TUBA3C (tubulin alpha 3c)
- TUBB3 (tubulin beta 3 class III)
- TUBA4A (tubulin alpha 4a)
- TUBA8 (tubulin alpha 8)
- TUBA1C (tubulin alpha 1c)
- TUBB4A (tubulin beta 4A class IVa)
- TUBB6 (tubulin beta 6 class V)
